regulation of phospholipase activity (GO:0010517)
Mus musculus, miEAA, GO Annotations indirect mature

microRNAs (3):
mmu-miR-21a-3p, mmu-miR-7a-1-3p, mmu-miR-7a-2-3p
